bardet-biedl syndrome 21
Homo sapiens, GenCC gene-disease validity submissions

Identifier: MONDO:0044308

Genes (1):
- CFAP418 (cilia and flagella associated protein 418): limited (autosomal recessive, Ambry Genetics); definitive (autosomal recessive, Natera)
